abnormal skeletal muscle fiber mitochondrial shape
Mus musculus, Mouse Genome Informatics, Mammalian Phenotype annotations of single-gene genotypes

any anomaly in the characteristic surface outline or contour of a mitochondria located in a skeletal muscle fiber

Identifier: MP:0014654
Synonyms: abnormal skeletal muscle fiber mitochondrion shape; abnormal skeletal muscle fibre mitochondria shape
Parent terms: is a abnormal mitochondrial shape; is a abnormal skeletal muscle fiber mitochondrial morphology

Genes whose perturbation gives this phenotype (1):
- Vdac3 (voltage-dependent anion channel 3): Vdac3<tm1Wjc>/Vdac3<tm1Wjc> PMID:11507092
